abolished histone H2A phosphorylation at mating type locus during mitotic S phase
Schizosaccharomyces pombe, PomBase single-locus phenotype annotations

A cellular process phenotype observed in the vegetative growth phase of the life cycle in which histone H2A phosphorylation does not occur at the mating type locus during S phase of the mitotic cell cycle. All histone H2A phosphorylation may be affected, or phosphorylation of specific sites on histone H2A may be abolished.

Identifier: FYPO:0002603
Synonyms: abolished histone H2A phosphorylation at mating type locus during mitotic S phase during vegetative growth; abolished histone H2A phosphorylation at mating type region during mitotic S phase; histone H2A phosphorylation abolished at mating type locus during mitotic S phase; histone H2A phosphorylation absent at mating type locus during mitotic S phase
Parent terms: is a abolished histone H2A phosphorylation during vegetative growth

Genes whose perturbation gives this phenotype (2):
- swi1 (replication fork protection complex subunit Swi1): swi1delta (deletion, Chromatin immunoprecipitation experiment) PMID:20661445
- swi3 (replication fork protection complex subunit Swi3): swi3delta (deletion, Chromatin immunoprecipitation experiment) PMID:20661445
